Baboon endogenous virus strain M7: curated Gene Ontology annotations
Source: UniProt-GOA
Evidence codes: ISS sequence or structural similarity

host cell cytoplasm (cellular component, GO:0030430)
- pol (Gag-Pol polyprotein): located in, ISS
- gag (Gag polyprotein): located in, ISS

host cell late endosome membrane (cellular component, GO:0044185)
- pol: located in, ISS
- gag: located in, ISS

host cell plasma membrane (cellular component, GO:0020002)
- pol: located in, ISS
- gag: located in, ISS
